microRNA set: hindbrain morphogenesis (GO:0021575)
Species: Mus musculus
Database: miEAA, GO Annotations indirect mature

microRNAs (13):
mmu-let-7b-5p mmu-miR-1194 mmu-miR-146a-5p mmu-miR-15a-5p mmu-miR-185-5p mmu-miR-1a-3p mmu-miR-23b-3p mmu-miR-340-5p mmu-miR-3473a mmu-miR-741-3p mmu-miR-7b-5p mmu-miR-882 mmu-miR-9-5p
